# TRAPPI protein complex

Organism: Drosophila melanogaster
Source: Gene Ontology annotations
Aspect: cellular component
Evidence codes: IBA biological aspect of ancestor

A complex that tethers COPII vesicles at ER-Golgi intermediate compartment. Its role in this part of the vesicular transport may start at the ER exit sites. Binds to a component of the COPII coat. In yeast it includes the following subunits: Bet3 (as homodimer), Bet5, Trs20, Trs23, Trs31, Trs33 which are regarded as the core subunits of all TRAPP complexes in yeast.

Genes annotated directly (1):
- Trs31 (TRAPP subunit 31): part of, IBA

Identifier: GO:1990070
Synonyms: TRAPP core complex
Parent terms: is a TRAPP complex; part of endoplasmic reticulum-Golgi intermediate compartment
